Organism: Homo sapiens
Source: Alliance of Genome Resources disease annotations
Evidence codes: IAGP association of genotype and phenotype

Associated genes (1):
- CACNB2 (calcium voltage-gated channel auxiliary subunit beta 2): implicated, IAGP

Disease: Brugada syndrome 4
A Brugada syndrome that has material basis in heterozygous mutation in the gene encoding the beta-2 subunit of the voltage-dependent L-type calcium channel (CACNB2) on chromosome 10p12.
Identifier: DOID:0110221
Synonyms: BRGDA4; CACNB2-RELATED CONDITION
Parent terms: is a Brugada syndrome
